Organism: Sus scrofa
Source: miEAA, miRBase Seed family mature

microRNAs (1):
- ssc-miR-1306-5p

microRNA set: CACCUCC
